Compound: Lazertinib
Species: Homo sapiens
Database: Probes & Drugs

Targets (5):
- EGFR (epidermal growth factor receptor): inhibitor; biochemical pActivity 7.7; cellular pActivity 7.46; drug target
- JAK3 (Janus kinase 3): inhibitor; biochemical pActivity 7.7
- SYK (spleen associated tyrosine kinase): inhibitor; biochemical pActivity 6.35
- ERBB2 (erb-b2 receptor tyrosine kinase 2): cellular pActivity 6.36
- KDR (kinase insert domain receptor): inhibitor; biochemical pActivity 6.0
